# HTK

Organism: Homo sapiens
Source: Harmonizome dataset CCLE Cell Line Gene Expression Profiles
Set type: cell line
Association: gene-cell line associations by differential expression of gene across cell lines
Measurement: gene expression by microarray

disease: osteomyeloma (Cell Line Ontology, CLO_0004292)

High expression (278):
CDCA4 SF3B4 SARS1 PSRC1 HMGA1 SPTBN2 PFN1 COPS7B LOC100506557 ESX1 VMA21 MYBBP1A UBAP2L FOXR1 NAGS CSNK1A1 ASB1 HJURP HGS LINC00421 MAP1S FSCN2 COLCA1 DRAP1 GNAI3
SCO1 IGF2BP2 ESM1 SLITRK2 COX7A2L GPR3 ATP5PB YWHAE ATXN7L2 PXN MCL1 DTYMK LARP1 TOMM34 OAF GRPEL2 COX10 SMARCD1 ZNF90 HIVEP3 MRPL9 GNPNAT1 NRIP3 LRRFIP1 CFAP97D1
KCNG1 TBL3 SLIRP TBX15 SMTN PTBP1 SF3A3 TCF24 CACNG8 CAMTA2 ARC STRIP1 HIC1 DCAF4 DKFZp434L192 FARSB BAG6 TRBV25-1 GAS8-AS1 TUB POTEKP NDUFA10 NUMB SLC25A32 LRRC74A
ATAD3A STAC ZYG11A RTP3 ILF2 IPO11 ADAM6 TP53 GIGYF2 HPRT1 THAP4 NUCLEOLIN NOC2L GFPT2 CDC42BPB KLC2 NTSR1 FOSL1 PSMD1 CAPN10 THADA SMG6 SPRED1 SNAPIN DLST
TIGD1 MNAT1 PAICS ZNF366 GPR27 CHCHD10 PELP1 VAT1L ABCE1 IL10RA SNX27 SLC20A1 HSPB9 FUT8 G0S2 IGF2BP2-AS1 SLC25A15 CCNK KIAA1549L PLK1 HSP90AA1 CELA2A HPDL EIF5A TMEM232
FEZ2 SART1 PPARGC1B CLMP NDUFA9 FARP2 MOB2 TSN KPNA4 WDR77 RUVBL1 TSR1 CFL1 RPS16 COL13A1 VARS1 ATN1 RARS1 PCDH11Y ERH OSCAR ELK3 POLR3C SBNO2 ELAC2
ADGB PUF60 E2F7 HS3ST3A1 EXD1 TRHDE NUP93 UBALD1 DHX30 AHCYL1 CNOT3 THG1L LIPI IFNK IPO7 ZFPM2 SF3A2 GPHN ABT1 TEAD4 OSGEPL1 RPTOR LOC100505782 EHD4 ATP5MG
CSDE1 BOLA3 MARS2 POLR3A CSF3 BANF1 FRMD3 CST8 AGTR1 STK25 BNIP1 MRPL2 NHP2 METTL4 LMNB2 PCDH15 GPS2 MFN2 HAX1 KHSRP TUBA1C UQCR10 IGF2BP1 SLC25A22 INTS3
ETV5 CPSF2 C1orf87 TMX1 LPAR3 NPAS2 ALDH1A2 ADAM19 TUBA1B SYPL2 KIF25 CDH4 ABHD14B C1QBP SSBP3 LOC284561 HNRNPAB FXR2 NEIL2 CPN2 CHD1L TRAF3 ZIC5 XRCC3 PRPF8
ZNF280C TRIP12 PRMT6 RNF220 AAAS IRAK1 TOMM22 IPO5 SNW1 ADAMTS9-AS1 RAD51B LINC02078 TPM3 ATIC CHCHD3 OLIG2 ANGPT2 LOC100288123 TAMM41 CYP4A11 NCKAP5L MAP4K4 MTA1 MMGT1 SMIM29
SCUBE3 INPP5A ZFP57 PTPN9 TMEM39B SRP72 SOX3 APH1A ARF6 EIF3J TSLIG3B LOC339593 LOC400548 RPRD2 RBMX2 OGFOD1 S100A16 SNAPC2 SENP5 PHF5A MRPL21 AMPD2 NCOR2 CNIH2 DCLRE1B
UBE3A EDDM3B CFAP47

Low expression (574):
CD1B GUCY2F RHPN1-AS1 ANGPT4 FOXRED2 TFF3 EPS8L3 ADAMDEC1 CACNA1I LOC100134368 KRT78 CIMIP2B LOC100506585 ZNF558 NEK8 ASH1L PDZD7 TEKT2 PNLIP HECTD4 LINC02145 ZRSR2 MUCL1 ZNF662 LOC157273
CD180 FAM216B GPRIN2 GAST YY1AP1 SLC25A48 ATP6V0A4 MAS1 GPR153 CA5B RNF103 TMEM176A SLC17A3 DLK1 PF4V1 NLRP9 HYAL1 THBS3 SDF2 DNAH8 ZNF253 SUZ12 ADAMTS9-AS2 CDH24 FIMP1
CCDC81 EPPIN APOH CR2 ADGRG4 GOSR1 PPP1R12B DENND10P1 BANF2 IL2RG TMEM207 C2orf80 PLA2G12B BCO1 ZNF700 ACE2 CYP3A7 KRTAP11-1 ZNF527 PADI3 GAD2 SCN10A LOC284578 ALX4 GALP
KRTAP1-5 TNF OVOL3 SERPINC1 SPAG17 DCSTAMP CCR3 GRIK2 KLHL6 CD200R1 ZNF823 TIMD4 SLC25A44 AQP1 PRSS30P PADI2 LCK LPO ZNF625 MMEL1 LOC339685 BLTP1 OR12D3 RIT1 SCNN1B
EWSAT1 SLC17A2 DMRTA2 TAS1R1 TPRXL MOGAT1 LINC00574 OR10C1 PRSS58 GON4L TRHR N4BP2L1 GPBAR1 TRAV30 CASQ2 KRT76 CXorf58 ATF7IP LOC100128239 PIGS SIGLEC1 DHRS1 LOC643355 PYDC1 MYLK-AS1
LOC171391 CHAT CHRNB3 DCANP1 LRRN4 ALK TAX1BP1 LYST TMEM221 TFDP3 KRTAP13-1 PLCXD2 RHOXF1 PRSS33 CAMKV KRTCAP2 MYL4 ACKR1 TMEM52B NAT8 ZNF835 LOC100128840 MALAT1 ANKRD23 CA1
RHOH ZNF571 RCOR2 PKD2L1 BSN-DT DSCR10 CCDC60 ODF1 MYL3 SEZ6L WSB1 LOC643201 CDC42BPG LOC727944 LOC283693 EFCAB12 PTGS1 STON2 WDR81 AFP OR5L2 PFKFB2 ZMYM6 SPATA31D1 BCLAF3
SERPINB12 CCDC24 PIK3C2G CYP8B1 CD101 LOC100130872 LYG1 FCER1G CTSK PTH2 DCDC2 DEFA6 AIFM3 LAMTOR2 TAS2R38 CNR1 GPR35 LINC00112 CAPN13 HS3ST4 KISS1R PRTN3 C12orf42 LSMEM1 CTSF
SH2D4B BOLL GHRL PYGM TAOK1 LOC100506858 CXorf38 UBXN4 LY86 SFT2D2 SLC38A11 SOX10 GPR34 RPL13P5 LINC00518 GPR156 KLHL35 SCP2D1 CLEC10A LGI4 TRIML1 LGI3 SIDT2 ZAN PIM2
SLC17A5 IFNA21 CNTNAP5 BTLA ALAD GOLGA6L2 HRC FAM13A-AS1 LY9 MTMR7 DAND5 TMPRSS11D RET LOC100128361 FNDC9 TPSAB1 IL18BP UBQLN2 CLDN2 ZNF709 CETN1 ELOVL3 SLC26A8 CAPNS2 SCGB2B2
AKAP6 LOC441179 HSH2D PLK5 H4C8 ARHGEF38 LOC100130815 LOC100130950 MYL6 LOC731424 SSR2 CD300LG TACR2 LINC00685 CDSN TRAF4 ZNF93 OR10J1 ABCC13 LOC100506675 UBC ATP6AP2 ZNF345 OR1J2 ASPRV1
LOC283856 HABP2 SIDT1 LOC441025 TPSG1 SOWAHA NLRP8 ZNF385C BTN3A1 TIPARP-AS1 CHRNA1 LOC100506331 OR51B4 C2orf81 GPA33 MIR205 TBC1D25 KDM5D ADAR LRIT1 MMP15 ZNF501 ATAT1 ZNF136 MBLAC1
USP9X SPMIP6 CYP4Z2P C9orf57 CHIA RWDD3 GOLGB1 DIP2A DHDH PLXNB1 AQP5 CD300LB SH2B2 LGALS8-AS1 SLC17A6 ACOXL BPIFA1 NLRP2 CD99P1 ALOX12P2 ESPNL MAMSTR ZNF675 OR2S2 SPATA8
TMEM132E DPP6 CYP2C18 POM121L2 RAB9A FLJ16779 SULT1A2 PIK3IP1 ZNF91 CC2D2B SLC35A2 SLC10A2 HPD AQP11 DZANK1 LOC100505716 CYP3A4 DMXL1 SCAMP3 LOC100506374 PCDHB6 LINC00523 PRAC1 SLC35E2A LINC02912
ADORA3 CASP6 NXPH3 CDS2 CEP350 RRAGB ZBED6 ZNF611 ARHGEF15 LDHAL6A TTTY11 GPR6 GSTA3 LUZP4 ASCL3 LOC100506354 LOC100128653 KRT6B SPTA1 VSIG4 ACOX1 DNAJB4 KASH5 CARD18 PCDHB5
PRODH LMTK1 MC5R ESRRG HMGCS1 CPNE6 CENATAC CYTH4 OR52A1 ZNF117 C6orf15 DYNC2I1 KCNIP1 LOC286190 SLC7A7 TRIM46 TMEM92 TNFAIP1 RBBP7 LINC00588 ERC2-IT1 CHRM1 GH1 RAB17 MANBA
CDH20 PIK3R3 CST7 INHA ACTL7A STAB1 H2BW2 GZMM RHBDD1 RNF183 NPHP3-AS1 KLHL41 CCDC170 PRSS21 ZNF607 TREML1 GDA UBE2Q1 FOXN4 ZNF816 LRRC37B SLC46A1 FBXL9P CDC14A DEFB126
AMBN LINC02909 PCDHAC1 CD200 SLC23A3 AHCYL2 SANBR HCN3 GALT PABPC1L2B TRDC CGA LINC00161 TAAR9 APOF SELP ABCC12 AAMDC CEP89 ADAM21 LOC285847 AMY2B DDX31 LINC00317 SLC16A11
POM121L12 TREX1 LCT ZNF564 COL11A2 SYNPO2 EPHX3 CELA3A LINC00092 CRYZL1 CLRN1 PRDM13 ITIH3 NIPSNAP3B SLC22A23 TP53INP1 TEX38 ZMYM5 HYAL4 EXOC3L1 GPR143 NOS1AP FIG4 RGSL1 VMA22
PGK2 LOC401052 CPB2 TTTY5 MC4R RAB30 ZNF398 FAM13B SP7 EFNA4 LOC100130100 LOC574538 H4C6 SLC25A18 NAV2-AS4 NEK11 GALR3 DNAJB2 ACACB LOC100505498 ZNF137P ZNF493 ZNF44 CIMAP3 LOC100129098
CDC20B ZNF875 COLEC10 KMT2C PROM2 HLA-F-AS1 POU4F2 FAM24A MLANA LOC100506107 FHDC1 CHRDL2 IQSEC2 SCN7A AKR1D1 LOC100506606 MAP4K1 SLC38A12 SOST FSTL5 CISH STK31 DDRGK1 MIP SGPP2
LOC100506797 ZNF566 ODAD3 FREM1 NAGK TMEM235 ISX CBR3-AS1 PLEKHG6 TEC SDHAF2 B4GALNT2 ZNF583 MAPT-AS1 SRRM5 AMZ1 COL18A1-AS1 UPK1A YY2 OR2B3 OR2C1 DHRSX UBE2D4 ZNF233 POMT1
AKR1C1 TMPRSS15 CEACAM5 AZGP1P1 TLR6 HYDIN PAK6-AS1 PLXNB3 KRT2 NPEPPS DYDC1 ZNF396 RIIAD1 LOC100506098 MEP1A AGFG2 GLIPR1L1 C11orf71 RNF17 MYO1A MYO18B LPAR2 SYT16 KIDINS220
